Organism: Homo sapiens
Source: Harmonizome dataset TISSUES Text-mining Tissue Protein Expression Evidence Scores
Set type: tissue
Association: protein-tissue associations from automated text-mining of biomedical literature
Measurement: association by text-mining

Genes (550):
NOS3, VCAM1, KNG1, ICAM1, FGF2, APOE, EDN1, SOD2, FN1, PLG, SELE, GJA5, AKT1, NTPCR, OLR1, VWF, GJA4, IGHV3-11, ACE, CAT, NPPC, F3, ALB, SERPINE1, DECR1,
PDGFB, CCL2, CAV1, NPR1, VEGFA, GUCY2C, FLT1, CDH5, P2RY2, INS, PROCR, LDLR, RAC1, CD55, THBD, SELP, TNF, TGFB1, RAC3, CYBA, HMOX1, IFT27, F8, ARB2A, EDNRA,
KDR, PLAT, PLAU, PGF, PTGIS, NT5E, ALDH8A1, SDC2, CALM1, FGF1, FKBP2, SRC, JUN, KLF2, ABCA1, NPPA, DNAH8, CALM3, CALM2, CAMK1G, DDAH2, GJA1, CD46, ABCG1, EDN3,
FTH1, ANXA2R, SERPINC1, LGALS7, GCH1, MAPK3, ARL5B, FTL, ARHGEF26, NFKBIA, APOA1, ATG9A, NOS2, HBA1, ADM, HBA2, AMOT, TRPC1, TFPI, PPARG, SLC35F2, EDNRB, PTGS2, SIRT1, LPA,
ENTPD5, PXN, TIE1, SCARB1, ARAP3, CMKLR1, SLC36A2, SMAD2, CD44, CASP3, THBS1, MYLK3, GPX1, BACE2, ANGPT2, HSPA12B, AKR1B1, CARD14, CCL23, GATA2, ENTPD2, ECE1, PCNP, PTGIR, AHR,
COL18A1, TSC22D1, RUNX1, IL1B, SEBOX, HMGCR, HUNK, RAMP2, TRPV4, ADK, PCDH8, DNM2, NR3C2, TRPC4, LPL, COL8A1, VCL, GPX5, SLC12A1, GPX4, CD59, PLA2G1B, PDGFRB, RARRES2, AMOTL1,
UGCG, TRPC3, ITGAM, HSP90AA1, IL6, HMOX2, PPARA, PF4, HSPD1, GNGT2, IGF1, DNM1, CES3, ATP2A3, VASP, KCND2, DAPP1, ESAM, NAALAD2, EPYC, HBS1L, TUBB2B, BMP4, IL1A, ASS1,
COL8A2, ITM2A, CRYM, ANGPT1, DDAH1, DUOX2, ST18, DUOX1, SLC29A2, MLEC, APLN, LOXL4, NDUFB9, GDF2, PLP2, MMP2, NOX4, MMP1, ADA, F2R, ESR1, NTN1, INSR, ITGA4, NFE2L2,
CXCL8, PTF1A, APOB, SLC2A1, RAMP3, PPBP, ATP2B1, ENTPD1, LOX, SPTA1, P2RY6, PTPN11, TSPO, MMP9, ROCK2, CRP, LPAR4, CAST, CFD, THBS2, ADAMTS13, B3GALT4, RNASEH2A, MTOR, LAMA1,
NOX1, PTK2B, CSF1R, PDGFA, ALOX5, TAC1, RBPJ, STRN, TGFB3, LAMB1, EDN2, CDC42, ANGPTL2, MARCO, CXCR2, CAMKK2, FKBP3, CDH13, NARS1, ATF2, GAPDH, DNTT, TP53, USE1, AASS,
DDOST, MAPK14, STK11, DHFR, OSBP, MBTPS1, CYP2J2, CADM1, MAPK8, NOX5, FOXO1, GGTA1P, ATIC, CSK, HSPA4, RAC2, PPIL1, CRK, LIPG, LYVE1, TERF2IP, TXN, PTGS1, ANXA5, RHOBTB1,
NRP1, MMP14, CNGA2, XDH, ACO2, AKT1S1, FGFR1, TEAD4, GLRX, METAP2, TNFRSF6B, PCLAF, ZKSCAN1, PSMC6, GRB2, SDHAF2, PI3, UBXN11, IRS1, PPP2R2C, PIGF, CTSV, AGER, SOD3, SYNE3,
CHAC1, F9, RHOT1, ZNF23, TLR4, ATF3, PTPA, MARCHF6, IRF1, SHC2, MSMO1, PRSS23, GPR45, PARP1, DGKE, PFDN4, UCP1, TRPC5, PDE9A, THOP1, INPP5J, MPZL1, FIS1, PGAP3, ARHGEF12,
UCN2, ITGB2, ITGB8, ITGB6, CROCC, EGR1, SUCLG2, TCIM, GLO1, NCF4, MIR217, BGN, MIR146A, PTPN3, SERPINA12, SERPINE2, ATR, S1PR1, NOS1, ADAMTS12, ITGB7, KCNJ2, P4HB, STAT3, RAP2B,
RAB1B, SORL1, SAR1A, EIF3E, ARF3, ENOX1, HMGB1, MMACHC, S100A4, HDGF, AAMP, CSN3, UCP2, MME, HSPA14, KCNJ14, SGSM3, MYLK, LGALS3, CRHR2, TNFRSF1A, CIC, BAX, DUSP16, NASP,
ITGB4, ITPR3, SMPD2, FOS, PRDX5, ESM1, GSK3B, JAK2, MAPK9, HIF1A, APOA2, OCLN, HPSE, PROC, PLCG1, ITGB3, ZFP36, FRS2, RHOBTB2, PIGT, HLA-G, NRP2, CD86, FDPS, SLC5A1,
CTLA4, CDK20, CXCL3, TLR2, PON2, MAPK11, ARG2, MAEA, RND1, ECHS1, HLA-E, EMCN, AP1AR, RHOD, GET1, NT5C2, ELANE, RND3, ITGAL, S100A12, NSF, TJP1, FKBP9, FKBP7, AGTR2,
FKBP6, CREG1, BTRC, SHB, CYBB, ACTN1, IKBKB, MASP2, CD80, RCN1, SIRT3, RHOQ, SH2B3, ANGPTL1, MARCKS, FYN, CLPS, RAET1E, GSTA3, VCP, C1QTNF12, GSTA4, GSTA2, CTF1, LYST,
AGAP3, GSTA1, TXNIP, KCNN4, FUT9, TPGS2, GNAQ, CXCL2, SLC7A1, MT1G, RFK, PIM1, TF, MDK, SYK, LPCAT2, FOXO3, AVIL, XBP1, PLGLB1, LCAT, EEF2, ULBP1, SUPT20H, ASL,
KLRD1, CYP20A1, SERPINF2, PPID, LYPLA1, CTSS, IRAK1, PTK2, FUT5, CALCRL, FKBP10, CHD4, HLA-DPB1, TGS1, AADACL3, CYS1, WNT2, LXN, ANPEP, SLC43A2, NLN, HLA-B, SLC25A4, SPARCL1, DCN,
RPS2, SRF, UTS2R, FST, THBS3, SAA2, HNRNPD, MIR214, EPS15, ALDH1A3, NPPB, BCL2L1, GLA, STX11, LAMP2, CNN1, SELPLG, ATP5PF, RELA, RRAS2, RLN2, HDAC3, MCAM, TNFRSF1B, TFRC,
NNAT, HRG, PDE2A, ACTR2, ANXA1, CTSK, MGP, JUP, BCL2, ARG1, ALDH2, NHERF2, GLB1, GAB1, CD4, SPR, CLEC1B, F5, HLA-DOB, PTGES, COLEC12, PTGDS, CREB1, CDK5, RTKN

Set: aorta endothelium
Simple squamous epithelium which lines the lumen side of the blood vessel. (BRENDA Tissue and Enzyme Source Ontology, BTO_0000394)
